Organism: Rattus norvegicus
Source: Gene Ontology annotations
Aspect: biological process
Evidence codes: IEA electronic annotation; IMP mutant phenotype; ISO sequence orthology; ISS sequence or structural similarity

Genes annotated directly (3):
- Foxo3 (forkhead box O3): involved in, IEA; ISO
- Myog (myogenin): involved in, ISS; ISO
- Ep300 (EP300 lysine acetyltransferase): involved in, IMP PMID:22292478

GO term: positive regulation of muscle atrophy
Any process that activates or increases the frequency, rate or extent of muscle atrophy.
Identifier: GO:0014737
Parent terms: is a regulation of muscle atrophy; is a positive regulation of muscle adaptation
Regulates: positively regulates muscle atrophy
